intramolecular phosphotransferase activity
Caenorhabditis elegans, Gene Ontology annotations

Catalysis of the transfer of a phosphate group from one position to another within a single molecule.

Identifier: GO:0016868
Synonyms: intramolecular transferase activity, phosphotransferases; phosphomutase activity; phosphotransferase activity, with regeneration of donors, apparently catalyzing intramolecular transfers
Parent terms: is a intramolecular transferase activity
Child terms with annotated genes: phosphoacetylglucosamine mutase activity (1); phosphoglucomutase activity (1); phosphomannomutase activity (1); phosphoglycerate mutase activity (1); phosphopentomutase activity (1)
Aspect: molecular function
Evidence codes: IEA electronic annotation

Genes annotated directly (3):
- pgm-1 (phosphoglucomutase (alpha-D-glucose-1,6-bisphosphate-dependent)): enables, IEA
- pgm-2 (PGM_PMM_I domain-containing protein;Phosphoglucomutase-2): enables, IEA
- pgm-3 (Phosphoacetylglucosamine mutase): enables, IEA

Further genes annotated to more specific terms (2):
ipgm-1, F52B11.2
